positive regulation of viral release from host cell
Homo sapiens, Harmonizome dataset GO Biological Process Annotations

Any process that activates or increases the frequency, rate or extent of viral release from host cell. (Gene Ontology, GO_1902188)

Link: http://amigo.geneontology.org/amigo/term/GO:1902188
Set type: biological process
Association: gene-biological process associations from curated gene annotations
Measurement: association by literature curation

Genes (11):
VAPA, CHMP2B, TSG101, DDB1, VPS4A, CHMP4B, CHMP4C, PC, CHMP2A, VPS37B, VPS4B
